Therapeutic Target Database, successful target

Drugs by highest clinical status
Approved: Belumosudil (inhibitor)
Phase 1: INS-117548 (modulator)
Clinical trial: GSK269962A (inhibitor)
Patented: Tricyclic compound 7 (inhibitor); Tricyclic compound 5 (inhibitor); Tricyclic compound 6 (inhibitor); Indazolyl-thiadiazolamine derivative 1 (inhibitor); PMID28048944-Compound-11 (inhibitor); Tricyclic compound 4 (inhibitor); PMID28048944-Compound-19 (inhibitor); PMID28048944-Compound-3 (inhibitor); PMID28048944-Compound-7 (inhibitor); PMID28048944-Compound-4 (inhibitor); PMID28048944-Compound-5 (inhibitor); PMID28048944-Compound-6 (inhibitor); PMID28048944-Compound-2 (inhibitor)
Terminated: CDE-5110 (inhibitor)
Investigative: AMA-237 (inhibitor); ATS-907 (inhibitor); SR-3850 (inhibitor); TRN-101 (inhibitor); Glycyl-H 1152 (inhibitor); PMID20471253C32 (inhibitor); PMID20684608C35 (inhibitor); PMID20462760C22 (inhibitor); RKI-1447 (inhibitor)

Function: Involved in regulation of smooth muscle contraction, actin cytoskeleton organization, stress fiber and focal adhesion formation, neurite retraction, cell adhesion and motility via phosphorylation of ADD1, BRCA2, CNN1, EZR, DPYSL2, EP300, MSN, MYL9/MLC2, NPM1, RDX, PPP1R12A and VIM. Phosphorylates SORL1 and IRF4. Acts as a negative regulator of VEGF-induced angiogenic endothelial cell activation. Positively regulates the activation of p42/MAPK1-p44/MAPK3 and of p90RSK/RPS6KA1 during myogenic differentiation. Plays an important role in the timely initiation of centrosome duplication. Inhibits keratinocyte terminal differentiation. May regulate closure of the eyelids and ventral body wall through organization of actomyosin bundles. Plays a critical role in the regulation of spine and synaptic properties in the hippocampus. Plays an important role in generating the circadian rhythm of the aortic myofilament Ca(2+) sensitivity and vascular contractility by modulating the myosin light chain phosphorylation. Protein kinase which is a key regulator of actin cytoskeleton and cell polarity.
EC number: EC 2.7.11.1
Class: Kinase
Synonyms: p164 ROCK-2; Rho-associated, coiled-coil-containing protein kinase II; Rho-associated, coiled-coil-containing protein kinase 2; Rho kinase 2; ROCK-II; KIAA0619
Gene: ROCK2
Target: Rho-associated protein kinase 2 (ROCK2)
